Organism: Homo sapiens
Source: Probes & Drugs

Targets (6):
- TYMS (thymidylate synthetase): inhibitor
- AMPC: biochemical pActivity 5.8
- MAPT (microtubule associated protein tau): biochemical pActivity 5.1
- RORC (RAR related orphan receptor C): biochemical pActivity 5.15
- ESR1 (estrogen receptor 1): biochemical pActivity 5.38
- LMNA (lamin A/C): biochemical pActivity 4.82

Compound: TEGAFUR
